# peroxisomal acyl-CoA oxidase deficiency

Organism: Caenorhabditis elegans
Source: Alliance of Genome Resources disease annotations
Evidence codes: IEA electronic annotation

A peroxisomal disease that is characterized by hypotonia and seizures in the neonatal period and neurological regression in early infancy that has material basis in homozygous mutation in the ACOX1 gene on chromosome 17q25.1.

Associated genes (6):
- acox-1.3 (Acyl-coenzyme A oxidase acox-1.3): implicated via orthology, IEA based on ACOX1 (Hsa), Acox1 (Mmu)
- acox-1.4 (Acyl-coenzyme A oxidase acox-1.4): implicated via orthology, IEA based on ACOX1 (Hsa), Acox1 (Mmu)
- acox-1.6 (Acyl-coenzyme A oxidase): implicated via orthology, IEA based on ACOX1 (Hsa), Acox1 (Mmu)
- acox-1.2 (Acyl-coenzyme A oxidase acox-1.2): implicated via orthology, IEA based on ACOX1 (Hsa), Acox1 (Mmu)
- acox-1.1 (Acyl-coenzyme A oxidase acox-1.1): implicated via orthology, IEA based on ACOX1 (Hsa), Acox1 (Mmu)
- acox-1.5 (putative acyl-coenzyme A oxidase acox-1.5): implicated via orthology, IEA based on ACOX1 (Hsa), Acox1 (Mmu)

Identifier: DOID:0050797
Synonyms: ACYL-COA OXIDASE DEFICIENCY; peroxisomal acyl-coenzyme A oxidase; pseudoneonatal adrenoleukodystrophy; straight-chain ACYL-COA oxidase deficiency
Parent terms: is a autosomal recessive disease; is a adrenoleukodystrophy; is a lipid metabolism disorder; is a peroxisomal disease
